MP_ABNORMAL_RENAL_TUBULE_EPITHELIUM_MORPHOLOGY
Mus musculus, MSigDB 2026.2.Mm, Mammalian Phenotype Ontology

any structural anomaly of the cellular avascular layer of the renal tubule luminar surfaces

Exact source: MP:0009640

Members (48):
- Cep290 (centrosomal protein 290)
- Bbs10 (Bardet-Biedl syndrome 10)
- Slc4a4 (solute carrier family 4 (anion exchanger), member 4)
- Alms1 (ALMS1, centrosome and basal body associated)
- Gstz1 (glutathione transferase zeta 1 (maleylacetoacetate isomerase))
- Prdx6 (peroxiredoxin 6)
- Nek9 (NIMA (never in mitosis gene a)-related expressed kinase 9)
- Ddr1 (discoidin domain receptor family, member 1)
- Man2b1 (mannosidase 2, alpha B1)
- Arhgap35 (Rho GTPase activating protein 35)
- Fan1 (FANCD2/FANCI-associated nuclease 1)
- Ano1 (anoctamin 1, calcium activated chloride channel)
- Mocos (molybdenum cofactor sulfurase)
- Nfat5 (nuclear factor of activated T cells 5)
- Sugct (succinyl-CoA glutarate-CoA transferase)
- Gcnt2 (glucosaminyl (N-acetyl) transferase 2)
- Ift88 (intraflagellar transport 88)
- Arhgdia (Rho GDP dissociation inhibitor alpha)
- Wwtr1 (WW domain containing transcription regulator 1)
- Dact3 (dishevelled-binding antagonist of beta-catenin 3)
- Tmem67 (transmembrane protein 67)
- Cc2d2a (coiled-coil and C2 domain containing 2A)
- Bbs4 (Bardet-Biedl syndrome 4)
- Nos3 (nitric oxide synthase 3, endothelial cell)
- Dcn (decorin)
- Xdh (xanthine dehydrogenase)
- Lamb2 (laminin, beta 2)
- Bdkrb2 (bradykinin receptor, beta 2)
- Cdk10 (cyclin dependent kinase 10)
- Nphp3 (nephronophthisis 3 (adolescent))
- Nphs2 (nephrosis 2, podocin)
- Pkhd1 (polycystic kidney and hepatic disease 1)
- Inpp5e (inositol polyphosphate-5-phosphatase E)
- Lin7c (lin-7 homolog C, crumbs cell polarity complex component)
- Mgat5b (mannoside acetylglucosaminyltransferase 5, isoenzyme B)
- Cplane1 (ciliogenesis and planar polarity effector 1)
- Mks1 (MKS transition zone complex subunit 1)
- Clec2h (C-type lectin domain family 2, member h)
- G6pc1 (glucose-6-phosphatase catalytic subunit 1)
- Trpv5 (transient receptor potential cation channel, subfamily V, member 5)
- Bcl2 (B cell leukemia/lymphoma 2)
- Glis3 (GLIS family zinc finger 3)
- Tgfb2 (transforming growth factor, beta 2)
- Naglu (alpha-N-acetylglucosaminidase (Sanfilippo disease IIIB))
- Tlr4 (toll-like receptor 4)
- Aqp11 (aquaporin 11)
- Rrm2b (ribonucleotide reductase M2 B (TP53 inducible))
- B9d1 (B9 protein domain 1)
